cellular response to osmotic stress
Candida albicans SC5314, Gene Ontology annotations

Any process that results in a change in state or activity of a cell (in terms of movement, secretion, enzyme production, gene expression, etc.) as a result of a stimulus indicating an increase or decrease in the concentration of solutes outside the organism or cell.

Identifier: GO:0071470
Synonyms: cellular osmotic response; cellular osmotic stress response
Parent terms: is a response to osmotic stress; is a cellular response to chemical stress; is a cellular response to abiotic stimulus
Child terms with annotated genes: osmosensory signaling pathway (7); cellular response to salt stress (2); cellular hyperosmotic response (4)
Aspect: biological process
Evidence codes: IEA electronic annotation; IMP mutant phenotype

Genes annotated directly (13):
- ADA2 (chromatin-binding transcription regulator): acts upstream of or within, IEA
- AQY1 (Aqy1p): acts upstream of or within, IMP PMID:11746601
- GIS2 (mRNA-binding translational activator): acts upstream of or within, IMP PMID:20041210
- HOG1 (mitogen-activated protein kinase): acts upstream of or within, IMP PMID:12684384; IMP PMID:8824643; IMP PMID:15817773; IMP PMID:16339080; 3 more
- PBS2 (mitogen-activated protein kinase kinase): acts upstream of or within, IMP PMID:15817773
- PTC1 (type 2C protein phosphatase): acts upstream of or within, IEA
- RCK2 (serine/threonine protein kinase): acts upstream of or within, IEA
- RHR2 (glycerol-1-phosphatase): acts upstream of or within, IMP PMID:15796987
- SKY1: acts upstream of or within, IMP PMID:35601106
- SSK2 (mitogen-activated protein kinase kinase kinase): acts upstream of or within, IMP PMID:17804815
- TPS2 (trehalose-phosphatase): acts upstream of or within, IMP PMID:6792910
- VPS34 (phosphatidylinositol 3-kinase): acts upstream of or within, IMP PMID:11065354
- YDJ1 (type I HSP40 co-chaperone): acts upstream of or within, IMP PMID:29082232

Further genes annotated to more specific terms (8):
CBK1, CMP1, FLC2, MSB2, NIK1, SLN1, SSU81, YPD1
